TRPV5
Homo sapiens, Enrichr library BioPlex 2017

Set type: proteins that physically interact with the named protein or belong to its complex
Resource: http://bioplex.hms.harvard.edu/

Genes (11):
YY1, UHRF1, RPIA, RNF138, ATF1, UBE3A, NUP35, GCLM, CREB1, STAT3, PUS1
